Ciliated Bronchial Cell (id:117)
Homo sapiens, Enrichr library HuBMAP ASCT plus B augmented w RNAseq Coexpression

Set type: marker genes of a cell type
Resource: https://hubmapconsortium.github.io/ccf-asct-reporter/

Genes (98):
ADH7, AGR3, AK7, AK8, AKAP14, ANKRD66, AQP5, ARMC3, BPIFA1, BPIFB1, C11orf16, C11orf97, C1orf87, C6orf118, CAPN13, CAPN9, CAPSL, CCDC33, CCDC60, CD164L2, CFAP100, CFAP126, CFAP141, CFAP144, CFAP206,
CFAP263, CFAP276, CFAP43, CFAP47, CFAP52, CFAP53, CFAP57, CFAP65, CFAP73, CFAP77, CFAP90, CFAP99, CIMAP3, CIMIP1, CIMIP6, CXCL17, CYP2A13, DNAH12, DNAH5, DNAH9, DNAI1, DRC1, DYNLRB2, EPPIN-WFDC6, FAM216B,
FAM81B, FANK1, FOXJ1, GAS2L2, HSPD1P21, IQUB, LRRC10B, LRRC23, LRRIQ1, MAP3K19, MAPK15, MDH1B, MORN5, MS4A8, MSMB, NME5, OSCP1, PIERCE1, RIBC1, RIIAD1, RSPH1, RSPH14, RSPH4A, SAXO2, SCGB1A1,
SCGB2A1, SPAG6, SPATS1, SPEF1, SPMIP6, STOML3, TEKT1, TEKT2, TEX26, TMEM125, TMEM190, TMEM231, TSNAXIP1, TSPAN1, TTC29, TUBB4B, VWA3A, VWA3B, WDR38, WFDC2, WFDC6, ZBBX, ZNF474
